Organism: Homo sapiens
Source: DisGeNET, curated associations
Class: Neoplastic Process

Associated genes (4):
- CTNNB1 (catenin beta 1): score 0.39; CGI; 0 papers
- KCNJ5 (potassium inwardly rectifying channel subfamily J member 5): score 0.33; CGI; 0 papers
- ATP1A1 (ATPase Na+/K+ transporting subunit alpha 1): score 0.31; CGI; 0 papers
- PRKACB (protein kinase cAMP-activated catalytic subunit beta): score 0.31; CTD; 1 papers

Disease: Adrenal Cortical Adenoma
UMLS: C0206667
